cell communication by electrical coupling involved in cardiac conduction (GO:0086064)
Mus musculus, miEAA, GO Annotations indirect mature

microRNAs (39):
- mmu-miR-669a-5p
- mmu-miR-467g
- mmu-miR-495-3p
- mmu-miR-669l-5p
- mmu-miR-7212-3p
- mmu-miR-466i-5p
- mmu-miR-1192
- mmu-miR-466e-3p
- mmu-miR-503-3p
- mmu-miR-8118
- mmu-miR-2136
- mmu-miR-466f-3p
- mmu-miR-466n-3p
- mmu-miR-669m-3p
- mmu-miR-672-3p
- mmu-miR-669f-3p
- mmu-miR-3071-5p
- mmu-miR-764-5p
- mmu-miR-188-5p
- mmu-miR-218-5p
- mmu-miR-5104
- mmu-miR-344d-3p
- mmu-miR-669p-5p
- mmu-miR-466d-3p
- mmu-miR-466a-3p
- mmu-miR-669f-5p
- mmu-miR-297b-3p
- mmu-miR-3065-5p
- mmu-miR-466k
- mmu-miR-410-3p
- mmu-miR-466d-5p
- mmu-miR-16-1-3p
- mmu-miR-466l-5p
- mmu-miR-467f
- mmu-miR-669c-3p
- mmu-miR-466q
- mmu-miR-1942
- mmu-miR-344e-3p
- mmu-miR-144-3p
